Organism: Homo sapiens
Source: ChEA3 tissue library, colon
Content: genes co-expressed with the factor in samples of this tissue

Co-expressed genes (300):
TMUB1 TRAPPC6A CCDC61 NDUFA11 EIF4EBP3 BAD CCS MRPL41 SCAND1 ZNF787 CPTP ZDHHC12 MED16 PICK1 COMTD1 LAMTOR4 MRPL23 ZFPL1 ISOC2 TP53I13 MCRIP2 BLOC1S1 C6orf136 CIAO3 ECSIT
NT5C PWWP2B SLC25A11 MPDU1 STK11IP DPM3 FBXL15 TMEM160 GPR137 RFXANK ARAF PLEKHJ1 STXBP2 CBLC EIF3K NME3 MRPL2 NDUFB11 NDUFA13 TRPT1 ZFAND2B DDT HSD17B8 DNAJC4 HDAC11
NDUFS3 SF3B5 LYPLA2 PIH1D1 AURKAIP1 AJM1 SPSB3 H2AJ NUDT16L1 SLC61A1 PGLS SMDT1 METTL26 DUSP23 TMEM120A CISD3 BCAT2 TIMM13 FAM234A EXD3 C8orf82 NEU4 TMC4 GMPPA B3GAT3
SLC25A10 JOSD2 PPP1R16A ATG4D DPM2 CCDC12 SNORC ACBD4 ZFYVE19 FIZ1 DNPH1 RABEP2 PMF1 URM1 CCHCR1 MIR1199 ATP5MC2 TOR2A NDUFB10 MSRB2 NDUFV1 ATP5MC1 NDUFA1 BABAM1 TPGS1
COX14 UBL7 SSNA1 TSTD1 NOXA1 PHPT1 IDH3G DGCR6L SLC33A2 TMEM82 TRAPPC14 SPHK2 GLI4 PYCARD MZT2B PRRG2 PTRHD1 MAP1LC3A TUSC2 RPP25L UQCRQ LRRC26 NDUFA3 SDSL PPDPF
GPANK1 SSH3 MIEN1 SHARPIN WDR83OS CYBA ANTKMT RASSF7 CUTA FCGRT UQCC3 COA3 SERTAD3 TUBGCP2 PGAP3 AC009014.3 CRACR2B DHRS4L2 PIAS4 MRPL34 RABGGTA SIRT3 NFKBIL1 NDUFA8 KLHDC3
ZNF775 LMNTD2 CIAO2B CHMP2A TFPT CHMP1A MRPL12 MTG1 NUDT22 ABHD11 MGMT RPS28 NDUFA10 RBBP8NL SGSM3 MVB12A PRR5 VPS28 FBXO46 CNPPD1 MIIP BRMS1 MRPL54 UBL5 MPST
TMEM125 SDHAF1 CZIB COX5B SLC75A1 TELO2 ARRDC1 INO80E YIPF2 STK16 COPS9 TMEM205 RILP FASTK PRADC1 MLST8 RNASEK SH2B1 DOK1 NAPA AC012314.1 AC012314.2 AC012314.3 AC012314.4 AC012314.5
AC012314.6 KRTCAP3 CHMP6 ZNF524 MRPL27 NDUFA2 DCXR PPOX RUSC1 PRSS8 CHCHD1 JAGN1 R3HCC1 ROMO1 YIF1A SURF1 WDR18 DNAJB2 RDH5 B3GNT8 RPP21 NDUFB4 ESPN TBC1D10A PYM1
CHCHD10 PPCDC ZNF580 NDUFB8 ACOT8 DNPEP ROGDI IL17RE PGAP2 VPS25 NAPRT NUDT2 FLYWCH2 DCAF15 NDUFS8 REEP4 MTLN AIFM3 DBNDD2 NR1H2 PAM16 C20orf96 HSBP1L1 DDA1 TRAPPC1
ZNF672 GRN GADD45GIP1 USF1 DDX49 DHRS4 E4F1 DOHH SLC35H1 ALKBH7 ETHE1 SGF29 COPE RIN1 MCAT TWF2 PHGR1 DCTN3 SCAF1 MRPL43 ZNF692 PNKD EXOSC5 ABCB8 POLR2E
NPRL2 TMEM175 NR1H3 CRIP1 ARL2 SLC10A3 QTRT1 PRXL2B ASL MUS81 THAP3 MMP28 RANGRF SELENOW MRPL24 RPLP1 TMEM141 ARSA TIMM17B TRIM3 ZBTB17 GHDC INAFM1 BIN3 AVPI1

Transcription factor: ZNF784 (zinc finger protein 784)
